# Protein phosophatase 2a complexes (PP2A)

Organism: Drosophila melanogaster
Source: FlyBase gene groups

Wrd-protein phosophatase 2a complex (WRD-PP2A) (3):
- wrd (well-rounded)
- mts (microtubule star)
- Pp2A-29B (Protein phosphatase 2A at 29B)

Tws-protein phosophatase 2a complex (TWS-PP2A) (3):
mts Pp2A-29B tws

Wdb-protein phosophatase 2a complex (WDB-PP2A) (3):
mts, Pp2A-29B, wdb

Identifier: FBgg0000909
Child terms with annotated genes: Wrd-protein phosophatase 2a complex (WRD-PP2A) (3); Tws-protein phosophatase 2a complex (TWS-PP2A) (3); Wdb-protein phosophatase 2a complex (WDB-PP2A) (3)
